# pupal s-LNv neuron

Organism: Drosophila melanogaster
Source: Alliance of Genome Resources curated wild-type expression

Neuron of the pupal period-expressing LNv cluster with a small cell body and generally located more dorsally than the l-LNv neurons. There are 5 cells present in each cluster, all except one of which express Pdf (FBgn0023178).

Genes expressed here (1):
- per (period): (pharate adult stage, in situ reporter) PMID:9254686

Further genes annotated to more specific terms (1):
Pdf

Identifier: FBbt:00100179
Parent terms: is a pupal LN period neuron
Child terms with annotated genes: pupal s-LNv Pdf neuron (1)
